Organism: Mus musculus
Source: PANTHER Pathway, Enrichment Map gene sets
Note: members projected from human orthologs

Genes (2):
- Pdxk (pyridoxal (pyridoxine, vitamin B6) kinase)
- Pnpo (pyridoxine 5'-phosphate oxidase)

Pathway: Pyridoxal phosphate salvage pathway
Identifier: P02770
